# GPRIN1

Organism: Homo sapiens
Source: miEAA, miRTarBase mature

microRNAs (18):
hsa-miR-125b-5p, hsa-miR-184, hsa-miR-3144-5p, hsa-miR-3184-5p, hsa-miR-423-5p, hsa-miR-4479, hsa-miR-4688, hsa-miR-4747-3p, hsa-miR-5008-5p, hsa-miR-5587-3p, hsa-miR-604, hsa-miR-6743-5p, hsa-miR-6777-5p, hsa-miR-6784-5p, hsa-miR-6825-5p, hsa-miR-6840-5p, hsa-miR-6859-3p, hsa-miR-6889-5p
